Organism: Danio rerio
Source: Alliance of Genome Resources disease annotations
Evidence codes: IEA electronic annotation

Associated genes (1):
- msrb3 (methionine sulfoxide reductase B3): implicated via orthology, IEA based on MSRB3 (Hsa), Msrb3 (Mmu)

Disease: autosomal recessive nonsyndromic deafness 74
An autosomal recessive nonsyndromic deafness that has material basis in mutation in the MSRB3 gene on chromosome 12q14.
Identifier: DOID:0110523
Synonyms: autosomal recessive deafness 74; AUTOSOMAL RECESSIVE NONSYNDROMIC HEARING LOSS 74; DFNB74; MSRB3-RELATED CONDITION
Parent terms: is a autosomal recessive nonsyndromic deafness
